Organism: Dictyostelium discoideum
Source: Gene Ontology annotations
Aspect: molecular function
Evidence codes: IBA biological aspect of ancestor; IDA direct assay; IEA electronic annotation

Genes annotated directly (2):
- catA (hypothetical protein): enables, IDA PMID:11004503; IDA PMID:2921242; IEA; IBA
- catB (hypothetical protein): enables, IDA PMID:11004503; IEA; IBA

GO term: catalase activity
Catalysis of the reaction: 2 H2O2 = O2 + 2 H2O.
Identifier: GO:0004096
Synonyms: catalase reaction
Parent terms: is a peroxidase activity
